Organism: Rattus norvegicus
Source: Alliance of Genome Resources disease annotations
Evidence codes: IEA electronic annotation

Associated genes (1):
- Efhc1 (EF-hand domain containing 1): implicated via orthology, IEA based on EFHC1 (Hsa)

Disease: juvenile absence epilepsy 1
A juvenile absence epilepsy that has material basis in heterozygous mutation in EFHC1 on 6p12.2.
Identifier: DOID:0111324
Synonyms: EJA1; JAE1
Parent terms: is a juvenile absence epilepsy
